PMC10326534-gi-23013-Supplementary-Table-1.pdf-1-NPR2 NPR2
Homo sapiens, Enrichr library Rummagene kinases

Study: PMC10326534
Set type: gene sets mined from supplementary tables of open-access papers
Resource: https://rummagene.com/

Genes (57):
- ADORA2A (adenosine A2a receptor)
- AHNAK2 (AHNAK nucleoprotein 2)
- ATP8B1 (ATPase phospholipid transporting 8B1)
- ATXN2 (ataxin 2)
- BIN2 (bridging integrator 2)
- CACNB1 (calcium voltage-gated channel auxiliary subunit beta 1)
- CASQ1 (calsequestrin 1)
- CELSR2 (cadherin EGF LAG seven-pass G-type receptor 2)
- CFAP61 (cilia and flagella associated protein 61)
- COL14A1 (collagen type XIV alpha 1 chain)
- DDI2 (DDI proteasomal shuttling factor 2)
- DIO2 (iodothyronine deiodinase 2)
- DLG5 (discs large MAGUK scaffold protein 5)
- DNAJB11 (DnaJ heat shock protein family (Hsp40) member B11)
- DNM1L (dynamin 1L)
- DTNBP1 (dystrobrevin binding protein 1)
- ERBIN (erbb2 interacting protein)
- FERMT3 (FERM domain containing kindlin 3)
- FLT3 (fms related receptor tyrosine kinase 3)
- FMNL3 (formin like 3)
- FNBP1L (formin binding protein 1 like)
- GRK3 (G protein-coupled receptor kinase 3)
- GTSE1 (G2 and S-phase expressed 1)
- HECW2 (HECT, C2 and WW domain containing E3 ubiquitin protein ligase 2)
- HPS5 (HPS5 biogenesis of lysosomal organelles complex 2 subunit 2)
- HUS1 (HUS1 checkpoint clamp component)
- INTS11 (integrator complex subunit 11)
- KIRREL1 (kirre like nephrin family adhesion molecule 1)
- MYH8 (myosin heavy chain 8)
- NCAPH2 (non-SMC condensin II complex subunit H2)
- PDE4C (phosphodiesterase 4C)
- PLEKHA6 (pleckstrin homology domain containing A6)
- POLE (DNA polymerase epsilon, catalytic subunit)
- POLG (DNA polymerase gamma, catalytic subunit)
- PTGFR (prostaglandin F receptor)
- REV3L (REV3 like, DNA directed polymerase zeta catalytic subunit)
- SLC7A13 (solute carrier family 7 member 13)
- SLC8B1 (solute carrier family 8 member B1)
- SPAM1 (sperm adhesion molecule 1)
- TNC (tenascin C)
- TRIM43 (tripartite motif containing 43)
- TRIM43B (tripartite motif containing 43B)
- TRIM49 (tripartite motif containing 49)
- TRIM49B (tripartite motif containing 49B)
- TRIM49C (tripartite motif containing 49C)
- TRIM49D1 (tripartite motif containing 49D1)
- TRIM49D2 (tripartite motif containing 49D2)
- TRIM51 (tripartite motif-containing 51)
- TRIM51G (tripartite motif-containing 51G)
- TRIM64 (tripartite motif containing 64)
- TRIM64B (tripartite motif containing 64B)
- TRIM64C (tripartite motif containing 64C)
- TRIM77 (tripartite motif containing 77)
- UNC13B (unc-13 homolog B)
- ZBED4 (zinc finger BED-type containing 4)
- ZC3H13 (zinc finger CCCH-type containing 13)
- ZNF687 (zinc finger protein 687)
